Organism: Homo sapiens
Source: Harmonizome dataset PFOCR Pathway Figure Associations 2024
Set type: pathway
Association: protein-pathway associations extracted from figures in published literature
Measurement: association by literature curation

Genes (17):
- FOS (Fos proto-oncogene, AP-1 transcription factor subunit)
- TRIM38 (tripartite motif containing 38)
- SOCS3 (suppressor of cytokine signaling 3)
- IFNA4 (interferon alpha 4)
- TRIM26 (tripartite motif containing 26)
- IRF3 (interferon regulatory factor 3)
- IFNA2 (interferon alpha 2)
- IRF9 (interferon regulatory factor 9)
- IRF2 (interferon regulatory factor 2)
- IFNA17 (interferon alpha 17)
- TRIM25 (tripartite motif containing 25)
- IFNAR2 (interferon alpha and beta receptor subunit 2)
- AHR (aryl hydrocarbon receptor)
- TRIM21 (tripartite motif containing 21)
- STAT2 (signal transducer and activator of transcription 2)
- IFNG (interferon gamma)
- IFNK (interferon kappa)

Gene list: PMC10384765__F6
Exploring the Molecular Basis of Vesicular Stomatitis Virus Pathogenesis in Swine: Insights from Expression Profiling of Primary Macrophages Infected with M51R Mutant Virus (Pathway Figure Optical Character Recognition, )
Study: PMC10384765
Link: https://pfocr.wikipathways.org/figures/PMC10384765__F6.html
